Organism: Homo sapiens
Source: Enrichr library PFOCR Pathways 2023
Set type: genes read from a pathway figure of a published paper
Resource: https://pfocr.wikipathways.org/

Genes (9):
ID1, SMAD2, SMAD3, SMAD4, SMAD6, SMAD7, TF, TGFBR2, TRF

Set: PMC3637970 F1
Study: PMC3637970
